networks
Homo sapiens, Harmonizome dataset GeneRIF Biological Term Annotations

Set type: biological term
Association: gene-biological term associations from literature-supported statements describing functions of genes
Measurement: association by literature curation

Genes (223):
ACHE, ACVRL1, ADAMTS1, AGT, AGTR1, AKT1, ALDH5A1, ANGPT1, APOE, APP, AR, ASCC1, ATF3, ATM, ATXN2, AURKA, BCL2, BGN, BRCA1, CAMK1, CAMK2G, CAV1, CBS, CCL2, CD1A,
CD1E, CD40, CD44, CDKN3, CFLAR, CHD4, CHEK2, CHRNA4, CISH, CLASP2, CLDN5, COL1A2, COMT, CREBZF, CTNNB1, CXCL8, CXCR2, CXCR4, DCDC2, DISC1, DRD3, DTNBP1, DYNLT1, E2F1, E2F2,
EGFR, ENG, EPPK1, ERBB2, ESR1, ESR2, ETS1, FAAH, FOSL1, FOXM1, FSHR, FUS, GCG, GHRL, GLI3, GMPPB, GNB1, GNG3, GRB2, GRN, GSK3B, H2BC21, HAVCR2, HLA-G, HMGA1,
HMGA2, HMGB3, HMOX1, HSF1, HTR1B, HTR6, HTRA1, HTRA2, HTT, HVCN1, ID2, IGF1, IL17A, IL1B, IL32, IL7, IL7R, JAK1, JAK2, KIT, KLF11, KLF2, KLF4, KLF9, KMT2A,
KRT14, LATS1, LATS2, LIMK1, LRPPRC, LTF, LYZ, MAP3K11, MAP4, MAPRE1, MAPT, MATN2, MAZ, MDM2, MET, MIR10B, MIR124-1, MIR128-1, MIR128-2, MIR133A1, MIR133A2, MIR7-1, MIR7-2, MIR7-3, MITF,
MLLT3, MSN, MYC, MYCN, NCOA2, NEFM, NEUROG1, NFKB1, NLGN3, NLRP3, NODAL, NOS2, NPAP1, NPAS3, NR1H3, NR1H4, NR3C1, NRGN, NRL, OXT, PACRG, PDGFB, PDGFD, PDGFRB, PDYN,
PEBP1, PGR, PIK3CA, PIN1, PINK1, PITX2, PLAT, PLK1, PLXNB1, POU1F1, PPARA, PPARG, PPM1D, PPME1, PPP2CA, PRKACA, PTK2, PTPRG, PTPRZ1, PTTG1, QKI, RB1, RBFOX1, RBFOX2, RECQL4,
RELA, RHOA, RHOBTB2, RIGI, ROCK1, RXRA, S100A10, SCN1A, SCN1B, SERPINB2, SIK2, SLAIN2, SMAD3, SOX2, SOX4, SPDEF, SPP1, SPRR2A, SRC, SREBF1, SRSF1, ST14, STAT1, STAT3, TGFB1,
THBS1, TIMP2, TIMP3, TLR2, TNF, TNFRSF10B, TNFRSF1A, TNFSF10, TP53, TP63, TP73, TRIP4, TTF1, UBC, USO1, UTF1, VAV1, VDAC1, VDR, VEGFA, VIM, WWOX, YBX3
